Gene list: positive regulation of lymphocyte migration
Species: Homo sapiens
Database: Harmonizome dataset GO Biological Process Annotations 2023
Description: Any process that activates or increases the frequency, rate or extent of lymphocyte migration. (Gene Ontology, GO_2000403)
Link: http://amigo.geneontology.org/amigo/term/GO_2000403
Set type: biological process
Association: gene-biological process associations from curated gene annotations
Measurement: association by literature curation

Genes (17):
ABL2, TMEM102, ABL1, SPN, CCL20, TNFRSF14, CXCL10, PYCARD, JAM2, CCL5, RHOA, AIF1, CXCL12, APP, DOCK8, NEDD9, CCL21
